Organism: Homo sapiens
Source: DGIdb

Targets (14):
- CYP2D6 (cytochrome P450 family 2 subfamily D member 6 (gene/pseudogene)): DTC
- ABCB1 (ATP binding cassette subfamily B member 1): PharmGKB
- PPARD (peroxisome proliferator activated receptor delta): DTC
- HRH1 (histamine receptor H1): inhibitor; ChEMBL, GuideToPharmacology, TEND, TdgClinicalTrial
- CYP3A4 (cytochrome P450 family 3 subfamily A member 4): PharmGKB
- EED (embryonic ectoderm development): DTC
- AR (androgen receptor): DTC
- GMNN (geminin DNA replication inhibitor): DTC
- CYP2J2 (cytochrome P450 family 2 subfamily J member 2): PharmGKB
- IDH1 (isocitrate dehydrogenase (NADP(+)) 1): DTC
- KCNH1 (potassium voltage-gated channel subfamily H member 1): blocker; GuideToPharmacology
- TP53 (tumor protein p53): DTC
- HPSE (heparanase): DTC
- KCNH2 (potassium voltage-gated channel subfamily H member 2): blocker; GuideToPharmacology, PharmGKB

Compound: ASTEMIZOLE
